Organism: Homo sapiens
Source: Enrichr library BioPlex 2017
Set type: proteins that physically interact with the named protein or belong to its complex
Resource: http://bioplex.hms.harvard.edu/

Genes (10):
- ANKRD29 (ankyrin repeat domain 29)
- ARHGAP22 (Rho GTPase activating protein 22)
- IP6K1 (inositol hexakisphosphate kinase 1)
- MTHFD2 (methylenetetrahydrofolate dehydrogenase (NADP+ dependent) 2, methenyltetrahydrofolate cyclohydrolase)
- PAPSS1 (3'-phosphoadenosine 5'-phosphosulfate synthase 1)
- PRMT6 (protein arginine methyltransferase 6)
- STK35 (serine/threonine kinase 35)
- TAFA3 (TAFA chemokine like family member 3)
- TFCP2L1 (transcription factor CP2 like 1)
- UBP1 (upstream binding protein 1)

Gene set: TFCP2
